Transcription factor: REST (RE1 silencing transcription factor)
Species: Homo sapiens
Database: ChEA3 tissue library, colon
Content: genes co-expressed with the factor in samples of this tissue

Co-expressed genes (300):
MAN1A2, ZNF148, WAPL, ZFX, UBR1, RNF169, ZNF451, MINDY2, HECTD1, ERCC6, APPL1, ZFYVE9, SMARCAD1, BTBD7, STAG1, RO60, ZBED6, ZNF510, TRIP11, PBRM1, EXOC5, BTBD1, TRIM33, BBX, SP3,
PCM1, ATL3, CEP350, APC, ADAM10, ASCC3, H1-4, EGFR, VPS41, PHIP, SMARCA5, WRN, MIS18BP1, TRIM23, MOB1B, UBR3, ZBTB41, ZNF124, NEMF, H2AC11, ZNF106, RLIM, H4C3, TANC1, PALS2,
MLH3, PPP4R3A, SLF2, EIF4B, SUZ12, ZZZ3, TTC3, FAM133B, TPR, ZNF644, CEP192, TNKS, ZMYM1, MTDH, ZNF800, LRP8, NBN, GTF2I, OXR1, FANCM, RANBP2, NBAS, ZNRF3, LIN54, WDR36,
PMS2, SLC39A9, THAP5, ATRX, PDS5A, SAMD8, ANKIB1, RIMBP3C, STOX1, CAND1, DNA2, ESCO1, CEP152, ACTR8, KLK7, GAPVD1, PLEKHA8, H2BC12L, KCNB2, OSBPL8, NSD1, TMX1, CCNT1, HEATR1, DEK,
H2AC12, CD109, SPAST, ZBTB1, FNIP1, ZNF654, RIF1, FBXO28, GTF2IP5, KIAA1143, ZNF460, RAD50, PRKCI, ZNF398, TMEM64, WDHD1, UHMK1, BDP1, TXNRD3, CEP97, IFNA1, VMA21, MSH3, NIN, ERCC6L2,
H1-2, ARHGAP5, PLLP, ZNF484, H2BC12, GNAT3, AC096949.1, H2BC5, DDX6, RHOT1, CENPE, TNPO1, BCLAF1, RBBP8, H2BP1, BAMBI, BAG4, H3C2, DENND5B, RUFY2, H2AC7, BRAF, MAP3K4, AP4E1, AL109923.1,
RP11-723O4.6, CLOCK, CD36, ANKRD13C, CCDC187, BAZ1B, ARPP19, TENT4B, RP11-496I2.5, CHD8, RBAK, FYTTD1, AQR, LANCL1, H2BC27P, H2AC13, ARL5A, IGFL2, ZNF184, GLCE, ZBTB35, NAA30, SBNO1, DPY19L1P2, POLR2M,
TBK1, SFMBT1, POLH, SCAF8, ARID2, FIP1L1, EXD2, ZNF770, RRAGB, LSM11, ZNF292, POLR3B, DCUN1D3, CDC42BPA, SAMTOR, RLF, NAPG, FZD7, CWF19L2, CCSAP, CDC73, ZNF852, CDK13, RP11-667F9.1, KLHL8,
TCAF1, MBOAT2, NR1D2, NOC3L, KNL1, CLPB, RPL38P4, VPS50, EML5, GPR15, USP47, GXYLT1P3, AHCTF1, NUDT21, TMEM117, FAM169A, CHM, S100A5, PDK3, AC007326.9, B3GALNT2, GPER1, RNF8, C5orf24, H3C7,
MGA, ZNF286A, CPNE3, H2BC9, AXIN2, HLCS, SPTLC2, OPA1, NFXL1, NAA35, EEA1, WDR41, RFC1, KRT85, CUL5, H4C2, ZNF12, MTR, LNPEP, KIF11, DCTN4, KAT6A, MSX2, RP11-1378G18.1, UBA6,
PPM1AP1, INTS2, UFL1, LRRC58, NEK1, PTPN4, GTF2A1, DPYSL2, ATF2, RPL17P22, PTPRU, PPP4R2, NF2, POFUT4, NEK11, PLCG2, P2RX6P, AFF4, PRR14L, FOCAD, DIS3L, RABEP1, TNKS2, PGM2, RAB3GAP2,
PCYOX1, MATR3, VPS35, NUP205, KDM7A, CENPF, TXLNA, TULP4, PALB2, POLR1F, NOTUM, SETD7, KIF15, RP11-342M1.7, NKX2-5, CR392000.1, BARD1, VWA8, CPSF2, DICER1, KRT16, CEP120, KIAA1586, GRHL3, ZCCHC7
